Organism: Homo sapiens
Source: Alliance of Genome Resources disease annotations
Further genes annotated only to more specific terms: 693
Evidence codes: IAGP association of genotype and phenotype; IDA direct assay; IEA electronic annotation; IEP expression pattern; IMP mutant phenotype

Associated genes (29):
- ESR1 (estrogen receptor 1): implicated, IAGP PMID:16522460
- GATA3 (GATA binding protein 3): marker via orthology, IEA based on Gata3 (Rno)
- IFNG (interferon gamma): marker via orthology, IEA based on Ifng (Rno)
- CD14 (CD14 molecule): implicated, IAGP PMID:17196641
- IL17A (interleukin 17A): marker, IEP PMID:12814161
- ITGB3 (integrin subunit beta 3): implicated, IAGP PMID:15817799
- TNFRSF1B (TNF receptor superfamily member 1B): implicated, IDA PMID:19340514
- TACR1 (tachykinin receptor 1): implicated via orthology, IEA based on Tacr1 (Rno)
- CHUK (component of inhibitor of nuclear factor kappa B kinase complex): marker via orthology, IEA based on Chuk (Rno)
- PTGS2 (prostaglandin-endoperoxide synthase 2): marker via orthology, IEA based on Ptgs2 (Rno)
- TNF (tumor necrosis factor): implicated, IAGP PMID:17196641 | marker via orthology, IEA based on Tnf (Rno)
- DPP10 (dipeptidyl peptidase like 10): implicated, IAGP PMID:19951440
- IL1RN (interleukin 1 receptor antagonist): implicated, IDA PMID:14754758
- NOS2 (nitric oxide synthase 2): marker via orthology, IEA based on Nos2 (Rno)
- CTLA4 (cytotoxic T-lymphocyte associated protein 4): implicated, IAGP PMID:12114354
- SOD1 (superoxide dismutase 1): marker via orthology, IEA based on Sod1 (Rno)
- SERPINA1 (serpin family A member 1): implicated, IAGP PMID:28947017
- IL10 (interleukin 10): marker, IEP PMID:20406594
- COL1A1 (collagen type I alpha 1 chain): marker via orthology, IEA based on Col1a1 (Rno)
- SELP (selectin P): implicated, IAGP PMID:12929084
- IL13 (interleukin 13): marker via orthology, IEA based on Il13 (Rno) | implicated, IAGP PMID:11588017
- COL2A1 (collagen type II alpha 1 chain): implicated via orthology, IEA based on Col2a1 (Rno)
- SFTPD (surfactant protein D): implicated via orthology, IEA based on Sftpd (Rno)
- MUC5AC (mucin 5AC, oligomeric mucus/gel-forming): marker via orthology, IEA based on Muc5ac (Rno)
- IL18RAP (interleukin 18 receptor accessory protein): implicated, IAGP PMID:18774397
- MS4A2 (membrane spanning 4-domains A2): implicated, IAGP PMID:17430357
- IL15 (interleukin 15): marker, IEP PMID:18394133
- MMP9 (matrix metallopeptidase 9): implicated, IMP PMID:19940022
- GPX1 (glutathione peroxidase 1): marker via orthology, IEA based on Gpx1 (Rno)

Shown not to apply (1):
- HNMT (histamine N-methyltransferase)

Disease: bronchial disease
A lower respiratory tract disease that affects the airways leading into the lungs, which is caused due to inflammation of the bronchi and bronchioles, infection, or blockage.
Identifier: DOID:1176
Synonyms: bronchial diseases
Parent terms: is a lower respiratory tract disease
Child terms with annotated genes: bronchopneumonia (2); asthma (352); bronchitis (41); Bronchial Neoplasms (397); bronchiectasis (26)
